ZC3H14
Homo sapiens, miEAA, NPInter mature

microRNAs (42):
hsa-miR-302c-3p, hsa-miR-29b-2-5p, hsa-miR-377-3p, hsa-miR-382-5p, hsa-miR-199a-5p, hsa-miR-129-5p, hsa-miR-1236-3p, hsa-miR-626, hsa-miR-487a-3p, hsa-miR-154-3p, hsa-miR-106b-3p, hsa-miR-519d-3p, hsa-miR-214-3p, hsa-miR-93-3p, hsa-miR-582-3p, hsa-miR-655-3p, hsa-miR-3129-5p, hsa-miR-148b-3p, hsa-miR-194-5p, hsa-miR-759, hsa-miR-526b-3p, hsa-miR-374c-5p, hsa-miR-511-5p, hsa-miR-20b-3p, hsa-miR-769-3p,
hsa-miR-144-3p, hsa-miR-376b-3p, hsa-miR-148a-3p, hsa-miR-4269, hsa-miR-152-3p, hsa-miR-376a-3p, hsa-miR-32-3p, hsa-miR-4295, hsa-miR-342-3p, hsa-miR-199b-5p, hsa-miR-141-3p, hsa-miR-335-3p, hsa-miR-130a-3p, hsa-miR-454-3p, hsa-miR-200a-5p, hsa-miR-488-3p, hsa-miR-106a-3p
